Organism: Homo sapiens
Source: ChEA3 tissue library, other lower GI
Content: genes co-expressed with the factor in samples of this tissue

Co-expressed genes (300):
GPALPP1, ANKRD49, SIKE1, OTUD6B, SEPTIN14, KRR1, FRA10AC1, IRAK1BP1, METTL14, ZBED8L, PPIL4, EXOSC3, RAD1, UTP23, TSLIG2, ARID4B, CDC37L1, C5orf24, RBM43, AASDH, TAF1B, U2SURP, CEP290, EXOC1, SNRNP48,
PSMD12, KIF3A, TRIM13, TCEA1, CRIPT, FBXO22, SMC5, MAP10, NAA15, ZNF677, ZNF626, IFT81, SRFBP1, ATG12, IFT74, USP16, MTBP, ZMYM5, GIN1, EMC2, ARL14EP, TXNDC9, SCLT1, BAG4, ZNF681,
ARID4A, LIPI, HMGB1, MIGA1, GTPBP10, NAA16, ZFP30, ZNF595, SENP7, PIGW, UFL1, NEMF, CTDSPL2, PMS1, TAF13, BBS7, CMC1, EIF1AX, PRPF40A, IER3IP1, TLCD5, KLHL28, ZC2HC1A, BLOC1S2, PACRGL,
UTP15, POLR3G, GTPBP8, FRRS1, ZNF432, RFTN2, THAP6, ZNF658B, CHORDC1, PIGF, FERRY3, THNSL1, DDX20, STAM2, RP11-722G7.1, ZNF354A, IFT25, RBM25, FBXO45, CHURC1, NUP42, ZNF100, ZNF136, PREPL, THOC2,
TERF1, SWT1, SYCP2, ATG14, SREK1, SPATA2P1, RSF1, CNOT7, SMIM14, RPGRIP1L, SCAF11, ZNF431, ZNF682, ZNF568, RP13-210D15.8, C11orf58, ZNF253, CEP83, POLK, CDC40, FCF1, TMEM167B, PHF6, GMFB, CTD-2561J22.2,
GORAB, RP11-255H23.5, ZNF680, LLPH, OSTCP1, THAP2, RP11-30L15.4, RP11-64D22.1, ZFP82, UEVLD, SLC68A2P, ST8SIA5, MIER1, UFM1, SANBR, RP11-478C6.6, UCHL5, DNTTIP2, AC008914.1, SLX4IP, KBTBD6, RP1-7G5.5, ZNF546, BNIP3P17, GLMN,
CTD-2623N2.3, RP11-724O16.1, RP11-258C19.4, ZNF271P, LRRIQ3, ING3, ZNF732, ZNF708, CARF, CWC22, MRPL19, XRCC4, DBR1, TRIM23, ZNF430, RP11-242D8.2, MBLAC2, VBP1, ETAA1, ZNF737, ZNF85, ZNF726, CTD-2245F17.3, DUS4L, RUFY2,
SSB, SLC25A32, GPATCH2, ZNF92, SRSF11, MT-ATP8, KIF2A, SUMO1, RP11-397J20.1, RWDD3, SUV39H2, RP11-458F8.1, TYW5, RP11-611L7.2, CUL5, MSANTD4, BTF3L4, TMLHE, FAM217B, DNAJC24, MIX23, ARL13B, MOB4, RP11-454L9.2, HSF2,
LRRC39, RRP15, RBM7, ZNF781, FBXO5, DBF4, FGFR1OP2, C18orf54, ARL6, MINDY2, YIPF5, MTND4P15, PHIP, SUB1, RP11-526D8.11, RSBN1, TRMT13, SOCS4, PP2D1, PIBF1, SLC16A14, RP11-110I1.5, LPAR6, ZNF326, DCD,
RP11-586E1.1, RP11-517P14.7, PRKAA2, ZUP1, RP11-210N13.1, TRIM60P18, HAUS3, ESF1, NOC3L, RP3-382I10.7, GPR135, TEX30, MTATP6P26, CTD-2124B8.2, RP3-468K18.6, SPDYA, ANKRD12, HNRNPDL, RLIG1, BMS1P16, TRA2A, CARNMT1, BNIP3P39, RP11-603J24.9, SMIM17,
TRUB1, TTC33, RP11-678L1.1, CEP57L1, CHIC1, RP11-562I5.2, AC087350.1, RP11-326C3.16, UBE2K, CTD-2062F14.2, DPH6, PAPOLG, USP1, IFT88, CEP85L, FBXO4, OCLM, TIMM9P2, HNRNPA3P12, TFAM, MTND5P28, CREBRF, TBC1D31, THAP1, ZNF738,
TAS2R20, MTMR9, CATSPERE, RMDN1, ORC5, PSMC6, DTD2, ORC2, METTL4, ARFIP1, RP5-966M1.5, INSL4, VN1R83P, SCAI, RPAP3, RABL3, ZNF257, ZNF860, STYX, B3GALNT1, ZFYVE16, RDX, LYRM7, C18orf32, NEK1

Transcription factor: THAP5 (THAP domain containing 5)
